# sporadic amyotrophic lateral sclerosis

Organism: Homo sapiens
Source: Rat Genome Database disease ontology annotations
Evidence codes: IAGP association of genotype and phenotype; ISS sequence or structural similarity

An amyotrophic lateral sclerosis that is characterized by random occurance of ALS without any known cause or familial member with ALS.

Genes annotated directly (2):
- KIF1A (kinesin family member 1A): IAGP from ClinVar PMID:25741868
- PCDHA10 (protocadherin alpha 10): ISS from MouseDO

Identifier: DOID:0080917
Parent terms: is a amyotrophic lateral sclerosis
